Set: ESRRG
Species: Homo sapiens
Database: Harmonizome dataset Pathway Commons Protein-Protein Interactions
Description: estrogen-related receptor gamma. This gene encodes a member of the estrogen receptor-related receptor (ESRR) family, which belongs to the nuclear hormone receptor superfamily. All members of the ESRR family share an almost identical DNA binding domain, which is composed of two C4-type zinc finger motifs. The ESRR members are orphan nuclear receptors; they bind to the estrogen response element and steroidogenic factor 1 response element, and activate genes controlled by both response elements in the absence of any ligands. The ESRR family is closely related to the estrogen receptor (ER) family. They share target genes, co-regulators and promoters, and by targeting the same set of genes, the ESRRs seem to interfere with the ER-mediated estrogen response in various ways. It has been reported that the family member encoded by this gene functions as a transcriptional activator of DNA cytosine-5-methyltransferases 1 (Dnmt1) expression by direct binding to its response elements in the DNMT1 promoters, modulates cell proliferation and estrogen signaling in breast cancer, and negatively regulates bone morphogenetic protein 2-induced osteoblast differentiation and bone formation. Multiple alternatively spliced transcript variants have been identified, which mainly differ at the 5' end and some of which encode protein isoforms differing in the N-terminal region. [provided by RefSeq, Aug 2011] (NCBI Entrez Gene Database, 2104)
Link: http://www.ncbi.nlm.nih.gov/gene/2104
Set type: interacting protein
Association: protein-protein associations from low-throughput or high-throughput protein-protein interaction data
Measurement: association by data aggregation

Genes (29):
APP, ARHGEF15, CALM1, CREBZF, DAXX, DPF2, DUT, EBP, EIF3I, ESRRA, HGS, NCOA1, NR0B1, NR0B2, NRIP1, PNRC1, PNRC2, PPARGC1A, PPARGC1B, PRKN, PROX1, PSMC5, SP1, SRA1, SRC,
SRPK1, TLE1, TULP3, UBC
